plastid membrane organization
Arabidopsis thaliana, Gene Ontology annotations

A process that is carried out at the cellular level which results in the assembly, arrangement of constituent parts, or disassembly of either of the lipid bilayers surrounding a plastid.

Identifier: GO:0009668
Synonyms: plastid membrane organisation
Parent terms: is a membrane organization; part of plastid organization
Child terms with annotated genes: plastid outer membrane organization (1); plastid inner membrane organization (2); thylakoid membrane organization (51)
Aspect: biological process
Evidence codes: IBA biological aspect of ancestor; IMP mutant phenotype

Genes annotated directly (1):
- cPT4 (Undecaprenyl pyrophosphate synthetase family protein): acts upstream of or within, IMP PMID:28655749 | involved in, IBA

Genes annotated directly: involved in, IBA (5):
- AT2G23400 (Undecaprenyl pyrophosphate synthetase family protein)
- AT5G58784 (Undecaprenyl pyrophosphate synthetase family protein)
- CPT (cis-prenyltransferase)
- cPT5 (Undecaprenyl pyrophosphate synthetase family protein)
- cPT6 (Undecaprenyl pyrophosphate synthetase family protein)

Further genes annotated to more specific terms (53):
- ABCI7 (non-intrinsic ABC protein 6)
- ACDO1 (Protein kinase superfamily protein)
- ALB3 (63 kDa inner membrane family protein)
- ALB4 (OxaA/YidC-like membrane insertion protein)
- APG2 (Sec-independent periplasmic protein translocase)
- APG3 (Peptide chain release factor 1)
- AT1G27695 (glycine-rich protein)
- AT1G28530 (deneddylase)
- AT1G56190 (Phosphoglycerate kinase family protein)
- AT2G04540 (Beta-ketoacyl synthase)
- AT2G31690 (alpha/beta-Hydrolases superfamily protein)
- AT3G22690 (LOW protein: PPR containing-like protein)
- AT3G58830 (haloacid dehalogenase (HAD) superfamily protein)
- AT3G61320 (Bestrophin-like protein)
- AT4G13200 (uncharacterized protein)
- AT5G03900 (Iron-sulfur cluster biosynthesis family protein)
- AT5G08050 (wiskott-aldrich syndrome family protein, putative (DUF1118))
- AT5G19540 (thermosome subunit gamma)
- AT5G60335 (hydroxyacyl-thioester dehydratase type-like protein)
- CAS1 (cycloartenol synthase 1)
- CLC-E (chloride channel E)
- COR15A (cold-regulated 15a)
- CPFTSY (signal recognition particle receptor protein, chloroplast (FTSY))
- EDA3 (DnaJ/Hsp40 cysteine-rich domain superfamily protein)
- EGY1 (Peptidase M50 family protein)
- EMB1303 (embryo defective 1303)
- EMB269 (GTP1/OBG family protein)
- emb2737 (embryo defective 2737)
- FZL (FZO-like protein)
- GP ALPHA 1 (G protein alpha subunit 1)
- KCO6 (Ca2+ activated outward rectifying K+ channel 6)
- MGD1 (monogalactosyl diacylglycerol synthase 1)
- MGT10 (magnesium (Mg) transporter 10)
- NAP7 (non-intrinsic ABC protein 7)
- NOA1 (P-loop containing nucleoside triphosphate hydrolases superfamily protein)
- NPQ4 (Chlorophyll A-B binding family protein)
- NSI (nuclear shuttle interacting)
- PBCP (Protein phosphatase 2C family protein)
- PDE149 (integral membrane TerC family protein)
- PGK1 (phosphoglycerate kinase 1)
- PGP1 (phosphatidylglycerolphosphate synthase 1)
- PLSP1 (plastidic type i signal peptidase 1)
- Plsp2A (Peptidase S24/S26A/S26B/S26C family protein)
- PSB29 (photosystem II reaction center PSB29 protein)
- PTAC14 (plastid transcriptionally active 14)
- PTAC4 (plastid transcriptionally active 4)
- PTAC7 (plastid transcriptionally active7)
- RPL21C (Ribosomal protein L21)
- SCY1 (SECY homolog 1)
- SCY2 (SecY protein transport family protein)
- SKL1 (shikimate kinase like 1)
- TPP (thylakoid processing peptide)
- VAR2 (FtsH extracellular protease family)
